# bZIP2 binding targets

Organism: Arabidopsis thaliana
Source: Plant Cistrome DAP-seq (O'Malley et al. 2016)
Assay: DAP-seq on PCR-amplified, unmethylated leaf genomic DNA
Peaks: 4130
Target rule: peak summit from 1,000 bp upstream to 200 bp downstream of the gene start

Genes with a peak near their start (2242):
AT1G24580, Lhca5, PSAE-1, IRX14-L, AT5G21940, DL1E, AT1G44000, AT5G58575, CYSA, DAA1, GUT1, ATSDI1, CAP1, AT1G73020, FD1, NUDX25, TH1, KAI2, EXLA2, AT5G25240, AT5G10340, AT3G15280, PTAC16, AT5G39535, AT1G26665,
AT5G10080, IAA30, HB17, PNC2, APK2B, AT3G26910, EXL3, AT5G67220, STY1, AT3G56370, AT5G23280, AT4G04690, CCB3, ABIL1, AT4G26810, HGO, AT3G11560, AT5G25280, CALS5, MT2B, HA3, AT3G18950, AT3G19030, AT5G59680, AT3G24190,
AT1G15045, AT1G55820, CPK20, AT3G15520, AtLEA4-1, AT3G05425, PAS2, LHY, EXL4, ARP8, BCAT-2, AT3G22440, AT1G73860, AT4G26820, AT1G21790, AT1G74730, AT5G47380, AT2G43018, COR413IM1, PSBTN, AT5G15910, AT1G62420, AT1G01830, KIN2, BRG2,
RDM1, AT2G42910, GTE8, MTM1, AT3G46870, SLK2, ACC2, AT5G10980, AT1G16290, MKK10, AT3G56570, AT4G10970, AT5G04250, AT4G02005, DWF5, SIP2;1, AT4G31115, CYCP2;1, AT3G14160, AT3G51980, ALY1, AT2G18340, AT5G55580, NAGK, AT5G15510,
AT5G51340, AT2G05642, AT5G45790, AT3G18350, AT3G45230, AT1G70480, AT5G52990, AT3G07260, AT2G04845, AT5G01260, MAPKKK18, AT3G25400, GSTF8, VPS41, AT5G53440, AT3G08650, AT5G39560, ALG3, AT4G08240, MIPS2, AT5G63500, AT5G17750, AT5G09940, AT1G20940, AT4G18590,
ckl4, AT1G23710, AT2G47740, AT5G66740, AT4G40085, PGAZAT, AT5G24130, AT1G73920, AT2G47390, YSL5, HA11, NAC069, NdhL, AT5G45700, AT1G63290, AT4G11845, AT5G27238, AT3G53400, ARO2, AT1G01490, KICP-02, AT5G18320, AT1G71350, TGA3, AT2G41870,
AT2G39170, AT1G64020, RLP16, AT5G35380, AT5G57100, RBCS3B, AT1G61240, FBS3, NUDT16, AT1G53935, AT3G45830, AT3G52230, CDF3, CBF1, AT3G63070, AT3G50850, MEF20, OSB1, PSBX, FTSH8, AT2G14510, CRR3, NF-YB5, TIL, AT2G22145,
NDF5, GTE7, AT3G06868, DJ1B, ABCA9, AT5G41050, AT4G17560, BUB3.1, CYCD1;1, AT1G15170, AT4G01810, KAT2, AT5G47420, RALFL21, SDH2-3, AT3G49830, SRF2, AT1G74450, NRAMP4, TKL, AT4G11560, AT1G73130, PHT4;2, AT4G30060, CEJ1,
AT5G42680, AT3G50910, AT2G21030, AT5G36210, AT1G75730, AT5G42440, AT2G46290, AT5G51150, PRD3, AT2G33640, ABCG34, AT1G19210, AT1G11880, AT5G45745, AT1G20180, HTA8, GolS2, TPPF, AT1G76290, AT4G11175, AT1G78020, AT4G38810, AT3G13525, AT5G17670, ETC1,
HIPP21, MEE65, BRXL4, AT3G14870, AT5G18850, ABCG25, AT4G25660, SAH7, AT3G09540, GTE2, AT5G22190, AT1G72510, KUP3, NPY3, CSD1, AT3G61290, AT4G29610, AT5G66340, RAP2.6, RBOHB, LBD4, AT1G12423, ACR1, AT3G59052, AT5G51000,
IDD7, AT2G25890, AT3G57890, AGL21, AT5G64970, WOX5, PABN1, SQS1, RHD1, NOL, AT5G59740, AT2G46520, AT5G58800, AT4G16630, AT3G15250, AT3G16851, AT3G05430, AT1G20100, AT5G52980, AT1G62181, AT5G15175, BAM2, CBF2, scpl1, DMC1,
AT3G21600, AT1G61790, CAM2, AT3G53040, RMA2, AT1G67792, AT5G61100, AT2G34740, PP2CG1, AT3G13040, AT2G38740, AT4G39838, AT5G18590, XIK, FIP2, AT1G56165, NF-YC2, AT5G22450, Fes1C, AT5G54760, AT3G56750, AT1G73160, AK-HSDH I, AT1G52680, AT4G29950,
AT5G02811, AT5G18380, AT5G44590, AT1G03810, AT5G15845, AT1G75490, AT5G15190, AT3G45310, AT1G53950, AT5G02090, AT1G33102, CIPK16, AT5G56190, AT2G45820, AT4G16660, PMEPCRF, AT1G11070, PUB29, AGL92, PEX12, CLS, ABCB27, DUF4, ATTRX4, BT2,
NET2C, AT5G01200, AT1G56045, AT1G61780, AT4G01880, AT1G70950, AT5G57790, AT1G28820, AT2G25460, AT2G26030, AT3G58440, STV1, AT1G21326, GPX6, AT5G67460, AT3G12320, APS1, AT1G18270, AT5G65950, AT4G03610, AT2G39870, SBP1, TET2, AT4G24110, SUC5,
DGK1, AT5G24580, GH3.1, PRK1, SmD3, AT5G65130, LBD41, AT4G09630, EMB1025, STR18, AT5G02570, AT4G37220, AT1G64618, AT3G19035, GAMMA-TIP, AT1G69800, ATH13, AT1G55365, AT3G55570, MIR777, GRF13, SEC22, AT3G09550, RGF6, AT1G12451,
FUS9, AGP2, AT3G01850, AT2G15320, AT2G46630, AT1G27350, AT5G64910, AT3G27870, AT1G19840, AT1G01240, AT2G47660, BAK1, RPN12b, AT1G49870, GDPD5, AT1G27930, AT4G02860, AT3G44950, A/N-InvC, SWEET10, BT1, AT4G14420, SOL1, AT2G31850, AT1G77992,
AT3G30460, LPAT5, RUG2, AT1G15150, AT5G11700, AT5G18910, AT5G11560, GIF3, AT2G43480, PDV1, PER1, RAD23C, AT2G43240, NTL8, G2484-1, AT5G58160, AT5G44060, AT5G24820, GBF2, ABI2, DDL, ATXRCC1, AT5G02430, SKIP1, ASG4,
p24delta5, SULTR1;2, CRT1b, PEN3, AT4G36245, RSZ21, AT4G38401, AT2G37290, KLCR2, CYCT1;2, PDIL1-1, AT1G04560, AT3G13740, AT3G07350, QQS, H2AXA, AT3G20015, AT5G44860, AT3G13310, AT1G02670, AT2G17680, ORP1C, U3D, PUB54, DUF6,
AT4G01860, AT5G64500, VPS54, AT1G80555, AT1G78140, ECA4, AT5G05370, AT1G23040, AT1G12600, ERD10, RSH3, AT2G31580, AT5G05250, AT5G24690, AT4G31310, KING1, FUT4, CAB2, AT2G41250, TIR1, AT3G50895, AT1G06010, ATCSA-1, AT4G14500, AT2G30810,
AT5G22788, AT2G48030, AT3G13670, YSL6, AT5G03320, STE1, AT3G23060, ftsh7, AT3G26935, YLMG2, ASIL2, AT5G67140, ASG3, AT5G19300, AT1G22767, AT1G80550, smB, NHX3, AT2G24130, AT5G64980, STP14, HAOX2, AT3G23700, AT1G63880, RAB28,
RIBA2, PSAN, AT4G32050, AT1G22430, AT1G08170, CID6, NF-YB8, PI4K GAMMA 7, RHL2, CAT2, AT2G38000, SGR2, IMPA-6, PGIP2, AT4G19140, AT2G36200, AT4G32105, AT4G16500, SKP2A, QUL2, SS3, EPR1, TBL45, UGP1, AT5G05330,
TAPX, BIM2, AT2G37370, CAM3, Tic62, AT3G49540, AT2G20670, AT3G02330, PRA1.B3, MAPKKK16, MRL1, scpl17, HMGB6, PLAT1, AT3G24612, ACHT5, PRIN2, AT1G34420, AT3G60540, CYP81D4, AT1G34630, MIR159a, AT3G10415, AT1G18740, LCR52,
AT2G43120, AT5G64430, AT4G34840, AT1G06120, AT2G22955, AT3G56810, AT5G17560, AT3G28590, VRN5, AT5G03905, AT2G21040, AT5G65300, EXPA2, AT2G39280, TPC1, HON4, AT1G19396, SFH12, AT3G06570, MIOX1, AT1G77220, AT1G16500, AT5G55040, AT1G68300, AT2G45590,
AT3G10510, AT2G30600, AT2G01422, SUC2, AT5G24155, POD1, PRA1.A3, AT4G32285, AT1G70420, NFC5, LACS8, ELF7, AT4G02940, ALB3, JAC1, AT1G80850, AT3G51200, AT4G30500, AT3G25880, AT3G42380, AT5G04000, SRS, AT4G12370, AT4G39420, AT3G02340,
NAC096, XRCC4, AT5G15560, AT4G32670, AT5G61530, AT1G30430, AT5G49320, TZP, ATG8G, AT5G10190, AT3G29075, AT5G24970, AT2G20250, AT4G01883, AT5G64170, AT5G02660, AT1G18090, AT3G63480, AT5G03140, AT5G28060, ABCG1, AT2G46308, AT4G12170, CLH1, AT4G09620,
AT1G59950, AT1G29870, ETFQO, AT1G13820, AT5G61190, AT1G21440, AT1G11480, AT5G10990, AT1G62305, AT4G14490, AT1G47970, SKIP16, AT5G64850, cPT1, LPPepsilon1, AT5G23890, TBL27, EMB3126, PRF5, AT2G30820, RBCS1A, P58IPK, AT1G21510, AT5G51010, SDR3,
AT5G07090, AT4G01671, AT1G03180, AT3G11780, AT3G07150, AT2G30100, PLP3a, WNK6, AT1G78230, GTL1, LPR1, AT5G40340, AT3G48390, AT3G53294, AT4G20690, AT5G49555, AT3G15630, FHY1, MYB77, AT4G03150, AT3G57570, RAB1A, UBC16, AT3G60200, KNU,
AT1G11230, NTMC2T2.1, AT1G09460, WRKY51, RVE1, AT2G13450, AGL41, PP2A, RAB1C, AT3G06780, AT1G67410, GLN1;5, AT4G16745, AT4G35130, NDB3, AT4G19480, AT5G60630, AT2G01900, AT1G09520, DHDPS1, AT4G17540, RHC1A, ADF3, AT4G05523, OTP81,
AT1G61200, ALDH5F1, AT4G01670, AT2G47710, GR1, AT2G21960, AT5G58100, AT1G19000, ACA8, AT5G47180, AT1G33612, AT1G07820, RIBA3, HVA22K, BTI3, CCD8, AGL91, BBX19, AT2G44920, AT1G60200, MSH4, PHB5, AT1G28680, MGH3, AT1G13640,
AT4G30780, ABCB24, AT2G23790, CDT1A, AE7, AT1G77370, AT1G28530, AT2G37780, AT4G33550, AT1G70590, AT2G30700, AT3G54500, ABF3, ORG1, AT2G37240, AT3G13510, AT3G20340, AT3G24780, ABCC5, AT2G32320, AT1G03030, EXL2, AT4G36600, LIL3:2, NADP-ME3,
AT5G10745, AT2G17880, NRAMP3, PSAL, AT1G74770, IPK1, LPPgamma, AT5G24060, AT1G19490, AT1G66890, AT3G13130, GAPCP-2, AT2G24020, AT5G46380, PRA8, EDL3, SNRK2.3, FBW2, AT2G13720, AT4G21260, AT1G03040, AT1G52615, HSF3, PYRB, CYP705A5,
AT5G24940, AT3G03620, AT1G21770, AT4G16180, AT4G36820, AT2G01600, AT5G18460, LSF1, GLYI7, AT3G22090, MYB105, AT3G11395, AT1G54840, AT5G02970, AT5G43770, AT3G16120, AT1G56040, AT1G53163, AT2G41710, LTI30, AT4G40070, AT5G26250, PPD1, AT4G18580, AT2G36571,
AT4G32760, AT3G46630, BRCA2(IV), SRPK4, AT5G15570, PSAH2, MIR158b, YUC8, HMGB2, DTA2, AT5G66520, AT3G09870, VTI1B, HUB2, AT4G08876, TRM5, AT3G53650, WRKY8, AT2G21430, AT5G66660, AT5G57610, AT5G23470, AT5G65260, ATP3, WRKY47,
AT3G58450, GATA7, NAC062, AT1G15175, AT1G75800, AT3G22670, TBL19, AT5G38520, AT3G11680, AT1G67785, PAP24, SUC1, AT2G38820, AT5G27760, DOF4.7, RABA4a, BAG7, OFP3, AGT3, HDG12, AT5G47400, ROPGEF6, AT1G21670, MS5, BBD1,
AT3G59470, AT5G42610, AT5G57230, PGP1, HAE, AT1G69890, EMB975, ERF10, ECP63, AT1G73050, AT5G50140, AT1G79630, ERS, SDF2, AT5G52960, SAC8, AT4G13245, UMAMIT11, AT3G23080, GSTF6, AT3G62990, SQE6, AT3G50380, AT1G68440, AT1G60380,
BT5, AT4G19550, AT2G27590, AT1G33970, PYE, AT3G51990, FBA1, AT1G61370, AT1G17615, MAF3, AGY1, TBL36, MEE31, AT1G67480, AT1G55265, AT4G21926, AT1G15740, AT3G52220, BOA, CRU3, HSFA3, PSRP5, AT5G38510, PSBP-1, PDC2,
AT1G05785, AT5G18920, AT4G01865, GSTU9, AT5G24810, AT1G27150, AT1G31150, EME1B, SPS3F, AT5G55640, TET14, AT2G18540, ATOEP16-2, NAC032, HTB9, AT1G69460, AT4G00040, AT4G31330, CDF2, SBE2.1, ZIP7, AT1G07870, AT3G49140, AT5G10390, CAD5,
AT1G02700, AT4G14900, AT3G16990, AT2G31790, AT4G18940, AT4G38410, ABCF5, AT1G52325, AT3G06590, AT4G22820, BOR5, AT5G51740, Lhca6, AT3G56600, PQL3, AT1G03050, CIPK15, AT1G05805, NPL41, XTH9, MRH1, AT5G16990, NAC086, CDT1B, HSA32,
AT3G16117, AT4G38700, AT4G05470, AT4G32480, AT1G67700, AT1G56220, AT4G16550, AT3G29033, AT3G59580, AT5G67410, AT3G16175, AT3G62060, AT1G76600, MSRB1, AT1G52905, AT4G18920, scpl20, AT5G43550, TRX-M4, AT2G42560, AT3G22220, AT3G58140, AUR2, HTA12, AT4G00840,
AOX2, SAG20, AT3G09690, LDOX, AT2G46787, AT3G57970, BBX28, AT1G01840, GSTU1, AKR4C10, iqd32, AT3G19340, MIOX2, RKP, AT4G15620, AT2G01010, AT4G03340, SPD1, SRS4, AT2G01580, TOC132, YLS7, COR413-PM1, AT3G24614, PSB27,
AT5G51980, AT1G22600, ENODL16, CSP3, AT1G34340, ABA3, PETE1, COR314-TM2, AT1G18460, AT3G12590, AT5G25070, AT1G27420, AT1G52220, AT1G10020, AT3G12210, AT5G65370, AT3G56140, ABCB21, PUB19, AT1G14960, AT4G20700, AT5G18390, EXPA9, AT3G56580, AT1G15140,
AT4G39700, GI, RPL3P, AT4G03565, AT1G23440, AT3G53402, ATERDJ3B, AT1G07590, CRF3, MEE62, TAT7, SDR5, AT3G46904, PIRL9, AT3G53640, MPC, AT3G50845, MC4, XERO1, AT5G39240, CYP71B35, AT5G27920, AT3G48510, AT2G41090, ATBETAFRUCT4,
NAC047, VHP2;2, AT3G56330, DREB2C, AT2G24440, PAO2, AT4G02110, MSL2, AT2G27340, AT3G47160, AT2G28990, HMGB3, AT1G30974, BRU6, AT4G08330, HCEF1, AT1G58265, AT3G54000, MIPS3, UMAMIT2, AT5G52430, MYB122, AT4G30620, AT1G50920, AT3G09140,
AT3G31910, AT4G14622, c-NAD-MDH1, AT5G43100, AT3G52070, AT1G20970, HAT2, ABCB28, AT5G01881, AT5G16110, HSL1, CPK15, ATP-PRT2, AT1G53620, Hsp70-2, TIN1, COL2, HPR, AT4G33560, AT1G03520, AT5G19940, BRCA2B, AT3G17365, AT2G14710, AT2G39320,
AT1G28640, AT1G69210, HTB11, AT2G19400, RDR1, PROPEP1, AT1G15320, AT1G52590, AT1G75770, TBP1, AT1G71710, AT3G17250, AHL18, AT4G10730, CESA1, AT5G52950, AT2G36632, DWA3, TRFL6, AT1G14205, AT5G42570, AT4G32030, AOX1A, AT5G27470, AT2G27330,
EMB2279, PD1, ABCI21, GH9B16, AT5G06970, SS1, CRF4, MPK20, CHR5, AT3G06750, AT5G10730, AT5G24980, HCF109, AT2G15695, AT3G25233, AT1G02074, AT5G05200, STY17, AT5G49700, RPS2, AT3G07250, CPR5, AT4G20080, RABG3E, UNE11,
p24beta2, AT3G51250, AT4G25620, HY2, bZIP, AT1G76020, AT5G45840, AT1G64065, AT5G66050, AT1G75590, AT4G06688, TAF8, AT4G15610, AT1G48095, AT5G15853, AT5G64780, AT1G21975, AT5G66580, GRF8, AT1G10350, AT4G29400, TRP1, AT2G23171, AT5G61820, CNX3,
AT3G17530, AT5G59960, AT5G53490, AT3G07940, CNX1, AT3G15548, AIRP2, AT2G37470, AT3G62110, AT5G59990, AT1G79160, DJ1A, AT3G15450, GAMMA CAL1, CYP71B34, PIF4, AT1G73120, AT1G08890, PRR3, GMI1, AT5G16810, MEB2, GATL2, AT1G53400, KCO5,
SIP4, ACR7, AT1G75090, AT3G61826, UGT75B1, PP5.2, UKL3, AT1G16740, AT2G01023, EDA36, AT3G60510, AT1G51400, AT2G42750, AT3G15251, XT2, EPC1, ZIFL2, SNRK2.7, AT2G45730, UGE1, AT1G30640, AT4G26630, AT1G19394, AT3G60690, LAP6,
AT4G30250, AAE17, AT1G18773, AT3G11800, AT1G18360, CYTC-2, AT3G05390, AT4G40065, LHCB6, AAE3, AT2G03740, DHAR3, AT5G42092, CYCB2;3, ADK, AT5G02650, AT1G72020, TCP17, AT3G25160, AT1G15290, CALS1, AT1G28540, AT5G06865, AT3G55573, VPS46.2,
AT5G39570, WCRKC2, AT5G51110, GH9A3, FER3, AT4G08270, AT1G64050, PLPB, AT5G04090, CPK30, AT4G00700, AT4G08230, AT2G15960, AT5G16375, PUB9, AT1G29560, AT5G39350, TBP2, AT2G40350, AT1G79150, NAC3, AT4G02555, AT4G07950, GBSS1, AT4G38950,
AT5G16500, AT1G73170, UPL4, ATZW10, AT2G43390, FER2, NF-YC9, ROPGEF1, AT1G25422, AT2G07200, CIPK12, SWP, ALMT1, AT1G71840, ABCI19, AT3G49310, RPA70C, AT4G38060, AT2G04190, AT5G66800, SIP2, AT3G14067, AT5G08139, AT1G11930, AT4G37895,
SMO1-2, AT1G05340, PSB28, ANT1, EDA6, SBPASE, AT2G37660, KAB1, AT1G52600, AT2G42950, PTF1, AT5G14500, PSBQ-2, ACR8, Cpn60beta3, AT3G62260, NMD3, AT5G58090, APPR6, SRF3, AT4G16190, AT2G22080, AS1, GSTZ2, AT5G12940,
AT3G01060, RLP14, GAPCP-1, AT3G19000, ZKT, AT2G31271, MPK15, MYB3R-3, GTE3, AT4G19190, AT4G21310, MIOX4, AT2G24550, RTNLB13, AT5G16120, AT3G04830, AT2G28200, ABCB3, AT3G57540, AT5G41060, SARA1A, AT2G20780, AT4G31340, AT4G12360, AT1G70650,
AT3G15180, AT3G15550, AT5G57785, AT4G01130, AT3G56350, AT2G19940, AK-HSDH II, AT4G30490, ATB' BETA, AT1G21680, GEA6, AT2G38905, AT5G10740, AQI, HCF244, AT1G20816, AT5G50230, CYP704A1, AT5G12236, AT3G14330, AT5G19390, AT3G58980, AT2G26380, AT4G36515, RCA,
AT1G33600, AT2G08986, eIF4E3, MIR825, AT2G23390, MIR165a, AT5G01030, CAC1, AT5G57345, AT4G16155, GAMMA CA3, AT1G15165, MCCA, AT1G25300, AT2G37480, BRM, GH9A1, AT2G29070, CKX5, ASML2, NFD4, ZFHD1, AT3G28430, GSTL3, AT3G46450,
AT5G46390, AT3G03180, AT5G57655, IKU1, AT4G30830, AT2G31130, AAP7, AT3G29720, AT1G64120, AT1G19320, AT5G54300, AT1G19660, CTF18, AT2G40420, AT5G47550, AT5G61830, PP2-A15, SWI1, IMK2, TPPG, AT3G28770, LTO1, MTP11, AT2G45720, PUM18,
MGP3, AT1G70949, AT4G15080, HIT3, AT2G46170, CaS, AT1G28830, AT5G18340, NYC1, AT4G09110, XTH6, NYE1, AT2G21720, EXLA1, SEX4, BBX27, AT1G72190, AT5G17233, BIP2, CPL2, IDD1, AT1G49952, CIPK22, CAX3, AT2G46850,
HIRA, BGLU43, AT3G49796, MUR3, IDH-V, AT4G37240, PSBQA, AT1G33610, AT3G50690, AT1G69470, AT5G58400, AT3G52690, LHCB2.3, RPL23AA, ASN1, AT1G77770, GAUT6, DRT112, AT2G40600, AT3G02335, AT1G53560, ERD2, RBL, RD20, AT2G04850,
AT4G29905, AT1G11145, AT5G37710, AT1G63420, AT5G53270, AT1G19530, AT3G62988, SDG14, AT4G13010, AT3G56320, PSB29, AT3G11100, AT4G03010, AT5G22920, AT5G45740, AT5G08770, AT1G53340, AT5G53910, AT1G52790, AT5G45660, AT1G75600, CYP71A15, ATSPO11-1, MIR172b, AT1G15830,
AT3G51730, AT3G11770, AT2G39950, AT3G53850, SAMTL, THIC, NTMC2T6.2, PSY1, CSY3, UGT73B4, AT4G29440, ALPHA-VPE, RABA1c, ORA47, MAPKKK14, TOM3, PRN, AT3G18420, CGLD27, AT1G72820, ABCF1, AT1G55590, HRD, AT5G65120, ZW9,
ATBET12, AT3G14595, AT5G02160, PSBP-2, AtS40-3, DGD1, AT1G15330, SK21, TUA4, AT3G61930, AT5G65360, AT3G22100, AT1G17630, AT3G05400, AT5G17262, PRK, LON2, AT5G05210, AT4G16540, AT3G22968, AGL44, AT1G19140, AT5G25550, AT1G52990, LPA3,
AT1G10090, AT4G09060, AT4G00695, ACR6, AT5G18450, AT3G47341, TPPH, AT2G15950, AT5G01850, MRL7-L, ACX2, NQR, AT4G27657, AT1G50732, AT2G01554, AT1G61970, AT3G03790, DER1, AT1G74780, LHCB4.1, UBC32, AT1G62270, SDC, AT4G00090, AT1G12070,
GRP2, BGLU44, AT1G33590, AT5G65440, AT3G32896, MGT7, AT2G17590, AT2G19210, AT3G24180, CRK41, LIG6, HMGA, AT1G78995, SEN1, AT3G63290, TRFL3, PDIL1-3, AT5G02940, SHL1, SYN2, PFA-DSP3, IWS1, AT4G16510, AT2G20784, AT3G56920,
AT4G01455, GBF3, AT3G48515, AT3G27680, PSBO2, BBX10, TMAC2, AT1G11970, AT5G46670, AT3G18362, BIP3, AT3G42160, SQP1, NUDT2, AT4G02550, AT5G02220, FMO, ENODL7, BBX29, CRF5, AT1G42480, HHP3, AT3G56050, SIRANBP, FBS1,
FdC2, PDIL2-2, AT2G24360, AT2G17500, AT1G04500, HIS1-3, AT1G50830, ETP1, TSPO, AT1G20890, AT2G34450, AT1G54850, AT3G01570, AT2G03250, UBC18, RPD1, AT3G56020, AT2G45630, AT5G64870, AT1G11960, UMAMIT9, AIR12, AT2G28720, AT1G52800, MYB61,
ABCC13, AT4G35850, BI1, AT1G15180, ALDH2C4, AT1G72030, AT5G15948, AT1G64130, ENDO5, AT5G10410, AT1G11380, AGO1, DFR, AT1G77480, SD3, AT4G24100, AT3G11180, TDP1, PEX11D, CAX7, AT1G56710, AT1G47980, AT1G74448, IMD2, AT1G80530,
AT1G51560, MPK5, AT1G20225, PGR5-LIKE A, AT2G41190, HCF136, AT5G10400, AT5G19930, DIN4, AT3G61670, ZFWD1, AT1G74370, AT5G39520, POP2, ACD2, AT3G15440, PPa2, AGL101, AT4G20760, ATK1, KIN10, AT5G48320, AT1G73390, LBD1, AT1G04420,
AT1G50440, AT1G64010, ASG1, HEME1, TROL, AT4G09432, AT1G79780, ATGSTF13, SHD, HEME2, ALIS5, TLP-3, UPF3, CHY1, SK20, DHDPS2, AT3G18360, BTS, AT2G33180, AT5G66480, AT1G07030, FKF1, FBP, AUG6, AT3G21371,
NF-YA1, DAL1, NAC019, UP6, GDPD2, PDIL1-6, AT1G53600, RLP1, AT4G35170, AT3G05280, AT2G19410, MDAR1, AT5G64180, AT3G52060, AT4G39986, AT5G61520, AT1G78070, AT3G11415, ARA12, CYP71B31, AT4G26910, AT4G34630, AT5G40945, XTH7, MIPS1,
UNE18, AT1G75740, AT5G65166, GolS10, AT5G66052, AT5G18470, AT1G52050, AT4G19130, MIR158a, LHCB5, AT2G36580, UXS3, AT3G19390, AT3G53380, CAB1, AT1G18320, AT1G68430, ftsh9, AT1G23070, AT5G54970, AT5G66810, AT2G05430, AT5G52420, CRF1, AT3G07730,
AT1G02660, AT5G15500, AT1G27480, G3Pp4, AT3G29310, AT5G17660, SCPL49, AT1G80230, BAM4, CO, AT4G35720, AT1G28395, AT3G54130, AT1G03270, TET3, AT2G28730, RPS15AD, AT1G06000, AT1G64470, OEP6, AT5G63380, PSBO1, ARD4, AT4G24920, DEAR2,
HMGB4, AT1G72410, ECIP1, ABCF2, AT1G03440, BMY3, EX1, DIN10, POR C, AT3G29305, KINESIN-12B, UBQ10, AT4G34320, ATPC1, AT1G14345, MCA2, AT3G10750, AT5G06220, AT5G42050, AT4G29390, AT5G15180, UGT84A2, AT1G73875, CLT1, SAR1B,
AT2G21780, ATTPPA, AT5G59080, AT1G26790, AT4G32330, CDF1, GPX8, TRM34, AT2G19310, REN1, AT4G15470, AT5G54540, AT1G73885, AT4G14315, PIN4, AT5G47590, SDH2-1, VAB1, AT5G02960, ZIF1, AT2G37478, AT5G09443, ATATH8, ENODL11, ORA59,
AT5G53260, EMB2766, AT1G14490, AT3G17500, AT1G29310, PRR7, AT3G62097, SIG4, AT1G54200, OCT3, OPT3, AT3G04820, BGLU25, AT2G45840, AT5G40670, PAA2, AT3G27025, AT4G03827, SKP2B, AT4G14620, FDH, AT5G47190, AT1G02816, AT4G09750, AT5G43830,
MT1A, UVR3, AT2G36670, AT2G03300, AT1G18770, AT3G45820, AT3G02390, AT5G06980, AT2G39851, AT5G50136, FAP1, EXPA16, AT5G20190, AT1G23205, AT3G50860, AT3G18170, AT2G47780, BCE2, SKIP6, AT2G34460, AT1G80610, AT1G75760, PFK2, RPL27, NDB2,
AT4G05071, AT1G24530, CPI1, AT3G53390, AT2G27480, AT1G16790, NAC089, AT2G40860, AT3G32905, AT1G20691, AT4G33625, GALS2, AT4G22592, LEA14, AT2G28940, CYP715A1, AT3G61260, HVA22B, ASP3, DAW1, AT5G48610, NS1, AT3G08890, TOC1, AT5G35660,
AT2G46535, AT3G13980, AT1G48120, AT1G21940, PANK1, AT3G51000, AT1G52618, AT1G54310, WRKY35, AT4G10940, AT5G49138, AT1G22750, AT3G50651, FLC, PMAT1, CRL, AT5G02950, AT2G40400, STY8, AT5G47020, Tic22-III, ARF19, PIRL4, FH6, RABA4B,
IMPA-9, PCL1, AT1G63860, AT2G33630, AT5G66568, AT3G48770, AT1G18610, AT3G58900, BAG2, AT5G64490, AT1G77810, AT3G19085, AT2G22241, AT5G25080, RVE2, AT3G12502, SRG3, AT2G32020, RAB18, AT2G45610, AT2G45910, PHB1, AT2G48130, AT2G31585, LHB1B1,
CH1, AT4G24480, AT4G11570, AT4G00085, AT2G40120, AT5G62420, EDR2, PSI-P, SIEL, NEK6, GRP2B, ATAF1, AT5G03285, AT3G50650, AT5G64790, AT4G11355, AT1G49680, AT1G69570, AT3G15357, PTAC12, AT3G24615, AT2G25430, AT2G36030, AT2G01275, AT2G21360,
AT2G42220, HTA7, AT3G27250, DGAT3, AGT2, AT5G02580, TIM10, AT2G46300, AT5G66650, AT2G40480, LHB1B2, AT4G26450, LEA7, OTLD1, ANTR2, AT2G18240, PHO2, RPC14, AT1G53025, AT1G27670, GLYI4, AT5G55045, ATLP-1, AT5G37910, AFP3,
AT3G48820, GLX1, AT5G43540, AT4G21930, APR2, AT3G01860, AT4G32750, AT4G03100, TIM17-1, AT4G33467, TAF14, AT2G30000, AT5G55950, PSAK, AT1G27990, AT5G40290, ATS3, AT5G49540, AT5G56100, AT3G21781, AT3G05260, AT4G30630, AT3G52110, EDA4, CNI1,
AT3G05600, FIM1, MBD7, AT1G20170, TTL, AT1G43770, AT2G18876, ALDH3I1, AT5G40660, AT5G64220, AT5G53050, PRR5, A/N-InvB, AT4G12432, AT5G50460, AT5G51830, CW9, AT1G27330, AT2G21300, AMY3, AT4G17280, COR27, ERF15, AT4G15120, AT4G14720,
CRSH, AT59, AT1G50450, AT2G44660, BUG22, AT2G39865, AT5G15120, AT2G32315, LCV2, UCP3, RLP26, AT2G47720, XBAT33, AT5G27460, AT3G51360, AT5G49280, AT4G05070, AT5G25100, AT3G02960, GBF1, AT1G18310, EP3, AT3G56360, AT3G27360, AT3G46720,
AT1G19680, ARLA1C, SPHK2, AT3G02400, AT4G27840, AT1G74929, AT4G39050, AT1G30630, AT4G13530, PSAH-1, IBR5, AT1G22930, AT1G20110, AT2G36630, ANNAT1, NAD-ME2, AT5G14370, PnsL2, AT1G20230, NPR3, GolS3, AT1G18900, AT1G12570, AT1G32710, SDG21,
AT1G19330, AT5G11090, AT5G05220, BAM1, AT5G55660, HON5, AT3G57060, AT2G38480, PRR9, AT3G25240, PAO3, AT1G07830, AT3G03680, AT3G62710, LHCB2.2, AT3G51470, AT1G75620, AT3G05193, PSAE-2, NPSN11, AT2G21350, MAN7, AT3G48830, AT1G34040, AT2G13510,
NPX1, AT3G51890, ARL, AT5G10070, AT3G53830, AT5G63190, AAE14, AT3G15290, NdhO, AT1G27470, BSK3, AT3G05460, AT5G57650, THH1, AT5G45690, AT5G64880, TIC, UNE5, OXS2, MTHSC70-2, AT1G04501, AT1G03260, AT3G14340, AT3G46020, AT2G19320,
YCF37, AT3G22970, AT1G68650, AT2G22155, CS26, COL5, AT4G11320, BIP1, AT1G76240, AT2G06555, SPHK1, CYP97B3, AT2G34620, CPL3, AT1G15730, AT5G15950, CPSRP54, TET13, EDA8, AT3G21610, AT2G35880, ABCA10, AT2G01920, RABA2c, AT4G31510,
ATG8E, AT2G05160, PDS1, NET3A, AT4G33310, SDG11, CRY3, AT3G59200, AT4G37480, AT4G40011, AT1G19880, AT2G34250, PIP5K6, AT5G58570, AT2G35795, AT5G22470, PYR4, AT1G31270, AT3G20170, AT1G27000, ERF8, AT1G78910, AT2G29628, ABCG16, AT4G33980,
AT5G58620, AT2G15555, AT1G78150, GH3.3, AT5G58150, PIMT2, AT1G23830, ADH1, CPA, AT4G05475, AT3G01572, AT5G01075, PRS2, AT3G18860, PSBR, CSN5B, CP12-1

Family: bZIP
Product: basic leucine-zipper 2
GEO sample: GSM1925774
